# Wernicke-Korsakoff syndrome

Organism: Homo sapiens
Source: Enrichr library Rare Diseases AutoRIF Gene Lists
Set type: genes associated with a disease
Resource: https://amp.pharm.mssm.edu/geneshot/

Genes (54):
- APP (amyloid beta precursor protein)
- LARS1 (leucyl-tRNA synthetase 1)
- CPO (carboxypeptidase O)
- FAIM (Fas apoptotic inhibitory molecule)
- MAPT (microtubule associated protein tau)
- RHO (rhodopsin)
- POLE (DNA polymerase epsilon, catalytic subunit)
- IVD (isovaleryl-CoA dehydrogenase)
- SLC19A3 (solute carrier family 19 member 3)
- GFAP (glial fibrillary acidic protein)
- MTOR (mechanistic target of rapamycin kinase)
- PRKN (parkin RBR E3 ubiquitin protein ligase)
- APLP2 (amyloid beta precursor like protein 2)
- PIP (prolactin induced protein)
- NPS (neuropeptide S)
- CPM (carboxypeptidase M)
- SLC19A2 (solute carrier family 19 member 2)
- SCT (secretin)
- PSEN1 (presenilin 1)
- UCP1 (uncoupling protein 1)
- CD68 (CD68 molecule)
- NGF (nerve growth factor)
- CBLIF (cobalamin binding intrinsic factor)
- AMT (aminomethyltransferase)
- GIP (gastric inhibitory polypeptide)
- TKTL1 (transketolase like 1)
- CA1 (carbonic anhydrase 1)
- AVP (arginine vasopressin)
- SRI (sorcin)
- ALDH2 (aldehyde dehydrogenase 2 family member)
- IDE (insulin degrading enzyme)
- F10 (coagulation factor X)
- INS (insulin)
- POMC (proopiomelanocortin)
- BAD (BCL2 associated agonist of cell death)
- MPI (mannose phosphate isomerase)
- CRP (C-reactive protein)
- CASK (calcium/calmodulin dependent serine protein kinase)
- BDNF (brain derived neurotrophic factor)
- MARCO (macrophage receptor with collagenous structure)
- CA2 (carbonic anhydrase 2)
- ATR (ATR checkpoint kinase)
- APOE (apolipoprotein E)
- CHAT (choline O-acetyltransferase)
- ANKRD11 (ankyrin repeat domain 11)
- PAM (peptidylglycine alpha-amidating monooxygenase)
- SCD (stearoyl-CoA desaturase)
- DLST (dihydrolipoamide S-succinyltransferase)
- OSCAR (osteoclast associated Ig-like receptor)
- KY (kyphoscoliosis peptidase)
- TKT (transketolase)
- CA3 (carbonic anhydrase 3)
- ADH1B (alcohol dehydrogenase 1B (class I), beta polypeptide)
- APLP1 (amyloid beta precursor like protein 1)
